GO term: L-arginine transmembrane transporter activity
Species: Xenopus tropicalis
Database: Gene Ontology annotations
Description: Enables the transfer of L-arginine from one side of a membrane to the other.
Identifier: GO:0061459
Synonyms: arginine transmembrane transporter activity; L-arginine transporter activity
Parent terms: is a basic amino acid transmembrane transporter activity; is a L-amino acid transmembrane transporter activity
Child terms with annotated genes: high-affinity L-arginine transmembrane transporter activity (1); L-lysine:L-arginine antiporter activity (1)
Aspect: molecular function
Evidence codes: IBA biological aspect of ancestor; IEA electronic annotation; ISS sequence or structural similarity

Genes annotated directly (5):
- slc7a1 (solute carrier family 7 (cationic amino acid transporter, y+ system), member 1): enables, IEA; IBA
- slc7a2.2 (solute carrier family 7 (cationic amino acid transporter, y+ system), member 2, gene 2): enables, IEA; IBA
- slc7a3 (solute carrier family 7 member 3): enables, IEA
- slc7a2 (solute carrier family 7 member 2 gene 1): enables, IEA; IBA
- slc7a6 (solute carrier family 7 (amino acid transporter light chain, y+L system), member 6): enables, ISS; IBA

Further genes annotated to more specific terms (1):
- slc25a29 (solute carrier family 25 (mitochondrial carnitine/acylcarnitine carrier), member 29)
